FOXN3 (Homo sapiens): relations recorded in curated interaction databases

FOXN3 interacts with ACP3 (BioGRID) [PMID 33961781]; ALB (BioGRID) [PMID 33961781]; ALOX15B (BioGRID) [PMID 33961781]; ARL8B (BioGRID) [PMID 33961781]; ATF2 (BIND) [PMID 15546613]; BPIFA1 (BioGRID) [PMID 33961781]; BPIFB1 (BioGRID) [PMID 33961781]; BTRC (IntAct/BioGRID) [PMID 28514442, 33961781]; CALHM4 (BioGRID) [PMID 33961781]; CALML3 (BioGRID) [PMID 33961781]; CCNO (BioGRID) [PMID 33961781]; CHSY1 (IntAct/BioGRID) [PMID 25609649]; CHSY3 (IntAct/BioGRID) [PMID 25609649]; CRYAB (BioGRID) [PMID 33961781]; DDB2 (IntAct/BioGRID) [PMID 28514442, 33961781]; DSG4 (BioGRID) [PMID 33961781]; DUSP14 (BioGRID) [PMID 33961781]; E2F1 (BIND) [PMID 11799067, 15706352, 15731768]; E2F2 (BIND) [PMID 15706352]; E2F3 (BIND) [PMID 15706352]; E2F4 (BIND) [PMID 11799067, 15525513, 15706352, 15782160]; ELAVL1 (BioGRID) [PMID 19322201]; ELK4 (BIND) [PMID 9130707]; EXOSC8 (BIND/IntAct/BioGRID/HPRD) [PMID 15231747]; FABP4 (BioGRID) [PMID 33961781].
FOXN3 interacts with FBXW11 (IntAct/BioGRID) [PMID 28514442, 33961781]; FOXR2 (IntAct/BioGRID) [PMID 25609649]; HEPHL1 (BioGRID) [PMID 33961781]; HNRNPL (BioGRID) [PMID 28611215]; HP (BioGRID) [PMID 33961781]; HRNR (IntAct/BioGRID) [PMID 25609649]; IGLL5 (BioGRID) [PMID 33961781]; JCHAIN (BioGRID) [PMID 33961781]; JUN (BIND) [PMID 15546613]; KBTBD7 (IntAct/BioGRID) [PMID 25609649]; KLRC2 (BioGRID) [PMID 25609649]; LCN1 (BioGRID) [PMID 33961781]; LCN2 (BioGRID) [PMID 33961781]; LRRC15 (BioGRID) [PMID 33961781]; LTF (BioGRID) [PMID 33961781]; LYZ (BioGRID) [PMID 33961781]; MEN1 (BioGRID) [PMID 16951149]; MFHAS1 (IntAct/BioGRID) [PMID 29513927]; PCNA (IntAct) [PMID 26030842]; PIGR (BioGRID) [PMID 33961781]; PMEL (BioGRID) [PMID 33961781]; PPIA (BioGRID) [PMID 33961781]; PSMD10 (BioGRID) [PMID 33961781]; QDPR (BioGRID) [PMID 33961781]; RBL2 (BIND) [PMID 15525513].
FOXN3 interacts with RFX1 (IntAct/BioGRID) [PMID 28514442, 33961781]; RFX2 (IntAct/BioGRID) [PMID 28514442, 33961781]; RFX3 (IntAct/BioGRID) [PMID 28514442, 33961781]; SELENBP1 (BioGRID) [PMID 33961781]; SERPINB13 (BioGRID) [PMID 33961781]; SMYD3 (BIND) [PMID 15235609]; SNW1 (IntAct) [PMID 16102918]; SRF (BIND) [PMID 15610731]; SRPK2 (IntAct/BioGRID) [PMID 23602568]; TRIM29 (BioGRID) [PMID 33961781]; VIRMA (BioGRID) [PMID 29507755]; VSIG8 (BioGRID) [PMID 33961781]; ZBTB34 (IntAct/BioGRID) [PMID 28514442, 33961781]; ZG16B (BioGRID) [PMID 33961781].